# coxopodopatellar syndrome

Organism: Homo sapiens
Source: GenCC gene-disease validity submissions

Genes (1):
- TBX4 (T-box transcription factor 4): strong (autosomal dominant, Ambry Genetics); strong (autosomal dominant, Labcorp Genetics (formerly Invitae)) PMID:15106123 PMID:23592887; supportive (autosomal dominant, Orphanet) PMID:15106123; strong (semidominant, PanelApp Australia) PMID:31761294; 1 more

Identifier: MONDO:0007841
